Organism: Homo sapiens
Source: Enrichr library DisGeNET
Set type: genes associated with a disease
Resource: https://www.disgenet.org

Genes (12):
- MUC2 (mucin 2, oligomeric mucus/gel-forming)
- BCOR (BCL6 corepressor)
- CCBE1 (collagen and calcium binding EGF domains 1)
- RAPH1 (Ras association (RalGDS/AF-6) and pleckstrin homology domains 1)
- STK11 (serine/threonine kinase 11)
- TAB2 (TGF-beta activated kinase 1 (MAP3K7) binding protein 2)
- CFTR (CF transmembrane conductance regulator)
- RPS6KA3 (ribosomal protein S6 kinase A3)
- ELN (elastin)
- NAA10 (N-alpha-acetyltransferase 10, NatA catalytic subunit)
- LTBP4 (latent transforming growth factor beta binding protein 4)
- MLXIPL (MLX interacting protein like)

Gene list: Rectal Prolapse
